MXI1 (MAX interactor 1, dimerization protein) (part 1 of 7)
Homo sapiens, UniBind robust binding sites

Method: ChIP-seq peaks with a well-placed motif match, within 1000 bases of a transcription start site; from most of the collection's experiments

Genes with a site, most supported first (17489):
NOC2L, ISG15, C1orf159, ACAP3, PUSL1, MRPL20, ATAD3B, ATAD3A, NADK, GNB1, GNB1-DT, SMIM1, LRRC47, KCNAB2, NPHP4, RPL22, ICMT, ICMT-DT, ACOT7, AL031848.2, KLHL21, ENSG00000237436, CAMTA1, ENO1, ENO1-AS1,
LINC02606, TMEM201, PGD, CENPS, CENPS-CORT, AL139424.1, DFFA, SRM, UBIAD1, AGTRAP, DNAJC16, DDI2, CPLANE2, NECAP2, ENSG00000186301, CROCCP2, RCC2, ENSG00000290096, UBR4, EMC1-AS1, MRTO4, EMC1, SLC66A1, AKR7A2, KDM1A,
TEX46, HNRNPR, ID3, GALE, HMGCL, PAQR7, PAFAH2, PDIK1L, ZNF593, C1orf232, CEP85, UBXN11, DHDDS, HMGN2, NUDC, TMEM222, FAM76A, AL020997.5, RPA2, TAF12, ENSG00000229388, SRSF4, MECR, PTP4A2, LOC128031832,
KHDRBS1, TXLNA, S100PBP, YARS1, AK2, PHC2, ENSG00000233246, SMIM12, SFPQ, ADPRS, THRAP3, GNL2, AL513220.1, AIRIM, MTF1, ENSG00000230955, SF3A3, RRAGC, RRAGC-DT, PABPC4, RLF, SCMH1, AC093151.8, ENSG00000204060, ZMYND12,
PPCS, PPIH, YBX1, ENSG00000285728, SLC2A1, SLC2A1-DT, EBNA1BP2, CFAP57, MIR6733, ST3GAL3, ENSG00000236200, IPO13, ENSG00000288573, DPH2, CCDC24, SLC6A9, LOC107984948, DMAP1, ERI3, KIF2C, PLK3, EIF2B3, LINC01144, TOE1, MUTYH,
AKR1A1, PIK3R3, RAD54L, NSUN4, FAF1, CDKN2C, OSBPL9, KTI12, AL445685.1, ENSG00000285839, ORC1, PRPF38A, ZYG11A, MAGOH, MAGOH-DT, NDC1, AK4, DNAI4, MIER1, ENSG00000289394, SERBP1, LRRC40, SRSF11, SSX2IP, ZNHIT6,
PKN2, PKN2-AS1, LRRC8B, AL596214.1, RPL5, DNTTIP2, SLC71A1, ENSG00000288826, TRMT13, SASS6, WDR47, AL356488.2, SCARNA2, SARS1, PSMA5, CYB561D1, AMPD2, GNAT2, RBM15, RBM15-AS1, WDR77, ATP5PB, WNT2B, SLC16A1, ENSG00000226419,
DCLRE1B, AP4B1, NRAS, ATP1A1, TTF2, CD101-AS1, WARS2, WARS2-AS1, POLR3C, RNF115, TXNIP, MRPS21, PRPF3, CHTOP, ENSG00000271853, AL162258.2, SLC39A1, CREB3L4, UBAP2L, LTAP1, UBE2Q1, SHC1, CKS1B, THBS3-AS1, MIR92B,
THBS3, MTX1, CLK2, UBQLN4, LAMTOR2, GPATCH4, HDGF, PPOX, ENSG00000290115, MGST3, POGK, POU2F1, ENSG00000272205, MPC2, DCAF6, SLC19A2, Z99572.1, METTL13, DARS2, CENPL, COP1, ENSG00000236021, TOR3A, SMG7-AS1, IVNS1ABP,
ENSG00000273004, RO60, UCHL5, KIF14, KIF21B, AL358473.1, UBE2T, TMEM183A, SNRPE, UTP25, SLC30A1, DTL, INTS7, PPP2R5A, LINC02608, SMYD2, CENPF, RRP15, EPRS1, DUSP10, WDR26, PYCR2, ENSG00000255835, PARP1, COQ8A,
JMJD4, SNAP47, C1orf35, GUK1, NUP133, ENSG00000223635, ABCB10, URB2, TAF5L, GALNT2, PGBD5, LOC124904544, ENSG00000289057, TOMM20, MTR, EXO1, ENSG00000288723, COX20, BX323046.2, HNRNPU, BX323046.1, TFB2M, CNST, ZNF496, ZNF496-DT,
ENSG00000289728, GTPBP4, AL359878.1, WDR37, GDI2, AL596094.1, FBH1, ANKRD16, PFKFB3, PFKFB3-AS1, MCM10, SUV39H2, ENSG00000272853, DCLRE1C, RPP38, RPP38-DT, NMT2, NSUN6, ENKUR, THNSL1, PDSS1, SELENOOLP, ENSG00000279212, EPC1, ENSG00000233825,
ZNF248, ENSG00000236514, ZNF33A, ZNF33B, LOC105378268, HNRNPF, ZNF485, CAP1P2, MARCHF8, ERCC6, SGMS1, ENSG00000226200, CISD1, TFAM, CCDC6, HNRNPH3, SLC25A16, DDX21, KIFBP, SUPV3L1, PPA1, ASCC1, ANAPC16, DNAJC9, DNAJC9-AS1,
ENSG00000288559, USP54, NDST2, ENSG00000272916, ADK, AP3M1, COMTD1, POLR3A, PPIF, GLUD1, SHLD2, PTEN, NOC3L, ALDH18A1, TCTN3, FRAT2, ENSG00000225850, RRP12, AL355490.2, ZDHHC16, EXOSC1, MMS19, AVPI1, ERLIN1, ENSG00000231188,
SCD, LZTS2, PPRC1, NOLC1, PITX3, GBF1, C10orf95-AS1, TRIM8, ENSG00000272933, ARL3, SFXN2, CNNM2, LOC107984265, TAF5, PDCD11, ATP5MK, MXI1, PDCD4, ENSG00000203497, RAB11FIP2, CASC2, CACUL1, SFXN4, TIAL1, IKZF5,
ACADSB, BCCIP, UROS, STK32C, LRRC27, MTG1, SIRT3, PSMD13, PTDSS2, RNH1, MIR210, MIR210HG, SLC25A22, PANO1, POLR2L, TSPAN4, NAP1L4, NUP98, PGAP2, FHIP1B, CNGA4, RRP8, ILK, AC091564.2, MRPL17,
TMEM9B, ENSG00000254860, IPO7, WEE1, NUCB2, HPS5, GTF2H1, LDHA, PRMT3, CCDC34, DNAJC24, DCDC1, EIF3M, HIPK3, NAT10, TRIM44, CRY2, CSTPP1, MADD, SLC39A13, SLC39A13-AS1, TIMM10, CLP1, ZDHHC5, SELENOH,
ENSG00000254732, ZFP91, ENSG00000255073, ENSG00000255139, OSBP, PATL1, CCDC86, AP000777.2, PRPF19, ENSG00000257052, VPS37C, TKFC, DDB1, INCENP, AP002793.1, B3GAT3, HNRNPUL2, HNRNPUL2-BSCL2, TAF6L, AP001160.2, TMEM179B, AP001160.3, WDR74, SLC3A2, SNHG1,
SNORD25, SNORD26, NAA40, MACROD1, STIP1, ENSG00000289486, MEN1, SAC3D1, CDCA5, ZFPL1, ZNHIT2, AP003068.3, ENSG00000278952, CFL1, YIF1A, DPP3, ENSG00000255517, RBM14, RBM14-RBM4, RBM4, RBM4B, RAD9A, CDK2AP2, ENSG00000289343, NDUFV1,
NDUFV1-DT, NUDT8, UNC93B1, C11orf24, LOC105369363, IGHMBP2, MRPL21, DHCR7, DHCR7-DT, CLPB, MRPL48, PAAF1, COA4, UCP2, AP003717.4, PGM2L1, AP001085.1, MIR548AL, THAP12, GVQW3, CLNS1A, ALG8, KCTD21-AS1, NARS2, TAF1D,
BKGD, ENSG00000284057, ENDOD1, CEP57, DYNC2H1, DDX10, CFAP68, FDXACB1, ENSG00000258529, DLAT, BUD13, BUD13-DT, ZPR1, SIK3, AP000936.1, PAFAH1B2, ENSG00000254678, HMBS, H2AX, DPAGT1, ENSG00000289124, HINFP, USP2-AS1, USP2, HSPA8,
ZNF202, ENSG00000290080, CCDC15, CCDC15-DT, EI24, RPUSD4, SIRAL1, PRDM10, PRDM10-DT, VPS26B, NCAPD3, FOXM1, RHNO1, TULP3, NCAPD2, MRPL51, GAPDH, NOP2, CHD4, ENSG00000285238, COPS7A, ENSG00000288814, ENSG00000111671, RPL13P5, U47924.1,
MAGOHB, BORCS5, LOH12CR2, DDX47, BCAT1, ENSG00000255921, DNAI7, ETFRF1, AC087239.1, ENSG00000289928, SINHCAF, FLJ13224, YARS2, AC087588.3, PLEKHA8P1, ANO6, SCAF11, ENSG00000289046, SLC38A1, SLC38A2, SLC38A2-AS1, KANSL2, CACNB3, KMT2D, RHEBL1,
ENSG00000258017, SMARCD1, COX14, AC074032.1, CERS5, LARP4, SLC11A2, EIF4B, CSAD, ZNF740, ESPL1, PCBP2, CBX5, HNRNPA1, ENSG00000289154, CD63, CD63-AS1, ZC3H10, AC034102.7, ESYT1, AC034102.6, COQ10A, CS, ENSG00000257303, ENSG00000144785,
CNPY2, SPRYD4, BAZ2A, PTGES3, NEMP1, NAB2, PIP4K2C, METTL1, EEF1AKMT3, ENSG00000257921, USP15, MIR6125, RXYLT1, KICS2, ENSG00000243024, XPOT, RASSF3, SLC35E3, MDM2, NAP1L1, ATP2B1, ATP2B1-AS1, EEA1, MRPL42, CEP83,
CEP83-DT, SNRPF, SNRPF-DT, CFAP54, SLC25A3, IKBIP, UTP20, PARPBP, NT5DC3, ENSG00000257327, HSP90B1, TTC41P, MIR3652, UQCC6, POLR3B, PWP1, CORO1C, ALKBH2, UNG, MVK, MMAB, FAM222A, C12orf76, ANAPC7, TCTN1,
ATXN2, ATXN2-AS, ERP29, TMEM116, NAA25, PTPN11, DDX54, RITA1, DRC10, TPCN1, RBM19, FBXW8, PEBP1, PRKAB1, PRKAB1-AS1, BICDL1, GCN1, RPLP0, PXN-AS1, PLA2G1B, TRIAP1, GATC, DYNLL1, SRSF9, MLEC,
C12orf43, CAMKK2, ORAI1, PSMD9, ENSG00000256950, AC069503.4, DIABLO, LOC128125816, ZCCHC8, AC127002.2, ABCB9, SBNO1-AS1, DDX55, SCARB1, DHX37, SFSWAP, PUS1, ENSG00000255992, AC137590.2, EP400P1, NOC4L, DDX51, PGAM5, GOLGA3, ZNF26,
XPO4, MIPEPP3, LOC101928764, MIPEP, PCOTH, SPATA13, ENSG00000273167, MTMR6, NUP58, AL590787.1, RPL21, ENSG00000234772, ENSG00000275294, GTF3A, MTIF3, ENSG00000289827, PAN3, HMGB1, USPL1, ALG5, AKAP11, NUFIP1, GPALPP1, SLC25A30, ENSG00000251015,
KPNA3, AL136301.1, SPRYD7, ENSG00000275559, ENSG00000176124, DLEU2, ENSG00000276089, RNASEH2B, ENSG00000233672, SUGT1, SUGT1-DT, BORA, MZT1, UCHL3, ENSG00000261553, FBXL3, MYCBP2-AS1, OBI1, TGDS, UGGT2, TM9SF2, ENSG00000203441, TPP2, CUL4A, LAMP1,
CHAMP1, CCNB1IP1, PNP, METTL3, LRP10, BCL2L2, NRL, DCAF11, IPO4, AL136295.17, DHRS1, NOP9, HEATR5A, HEATR5A-DT, BAZ1A-AS1, SRP54, ENSG00000258704, NFKBIA, RPS29, LRR1, DNAAF2, VCPKMT, CDKL1, AL359397.1, MAP4K5,
ATL1, SOCS4, WDHD1, MAPK1IP1L, ATG14, TIMM9, KIAA0586, HIF1A, ENSG00000258777, SNAPC1, WDR89, LOC105370532, MTHFD1, ENSG00000234911, MAX, GPHN, SIPA1L1, DCAF4, MIDEAS, BBOF1, ENTPD5, TMED10, AL691403.2, ANGEL1, IRF2BPL,
AC007686.3, CIPC, ENSG00000259164, GSTZ1, ADCK1, RPS6KA5, DGLUCY, CCDC88C, CCDC88C-DT, PPP4R3A, GOLGA5, DDX24, IFI27L1, SNHG10, SCARNA13, GLRX5, CYP46A1, HSP90AA1, MOK, TRMT61A, ENSG00000260285, BAG5, COA8, ENSG00000256500, ATP5MJ,
ENSG00000279140, CLBA1, CDCA4, FAN1, KLF13, EMC4, DPH6, DPH6-DT, BUB1B, CCDC32, RAD51, RAD51-AS1, VPS18, INO80, RTF1, RPAP1, TP53BP1, EIF3J, EIF3J-DT, DTWD1, FAM227B, MAPK6, MAPK6-DT, MINDY2, MINDY2-DT,
USP3, CSNK1G1, RPL4, ZWILCH, C15orf61, IQCH-AS1, MAP2K5, MAP2K5-DT, CLN6, ENSG00000260007, KIF23, KIF23-AS1, MYO9A, PKM, ADPGK, ADPGK-AS1, STOML1, CLK3, AC100835.1, ULK3, MPI, PRMT2IP, AC105137.2, IMP3, AC105020.6,
UBE2Q2, ETFA, IDH3A, SKIC8, AC090607.5, IREB2, MESD, C15orf40, ENSG00000260608, ENSG00000288850, ZSCAN2, PDE8A, AEN, SEMA4B, BLM, CRTC3-AS1, RCCD1, ENSG00000258384, AC106028.2, AC106028.4, CHD2, MIR3175, CHSY1, SELENOS, SNRPA1,
SNRPA1-DT, TM2D3, ENSG00000289028, MPG, DECR2, ENSG00000277142, METTL26, MCRIP2, CIAO3, RPUSD1, CHTF18, TSR3, GNPTG, UNKL, MAPK8IP3, HAGH, FAHD1, RPS2, ENSG00000255198, ENSG00000255513, SNORA78, TBL3, ENSG00000277602, ZNF598, NTHL1,
TSC2, SNORD60, ENSG00000281010, TRAF7, SNHG19, PGP, E4F1, ECI1, MIR3178, KCTD5, ENSG00000279901, PKMYT1, LOC124903629, ZNF263, IFT38, TRAP1, TFAP4, PAM16, DNAJA3, HMOX2, NMRAL1, UBALD1, ZNF500, ALG1, NAGPA,
HAPSTR1, NUBP1, ENSG00000289073, ZC3H7A, AC010654.1, RSL1D1, ENSG00000263307, GSPT1, MIR193BHG, BFAR, CEP20, KNOP1, IQCK, EEF2K, POLR3E, CDR2, CDR2-DT, GGA2, UBFD1, EARS2, PALB2, DCTN5, PLK1, XPO6, ATXN2L,
SH2B1, AC133550.3, KIF22, MAZ, AC009133.2, ENSG00000280607, PAGR1, HIRIP3, INO80E, ALDOA, AC093512.1, TBX6, ZNF48, DCTPP1, FBRS, PHKG2, BCL7C, MIR762, AC135048.2, FUS, ZNF843, ARMC5, AC026471.1, VPS35, ORC6,
HEATR3, ENSG00000259843, TENT4B, CHD9, RPGRIP1L, FTO, HERPUD1, KATNB1, ENSG00000288753, CFAP20, ENSG00000260927, CFAP263, SETD6, ENSG00000289004, GOT2, ENSG00000245768, ENSG00000260851, TRADD, FBXL8, CTCF, LOC100505942, ACD, PARD6A, CENPT, NUTF2,
ENSG00000261884, CHTF8, DERPC, UTP4, NQO1, NQO1-DT, NOB1, EXOSC6, DDX19A, DDX19A-DT, CMTR2, LOC102723786, TAT-AS1, IST1, WDR59, CFDP1, AC009163.7, TMEM170A, ENSG00000261717, ADAT1, CMC2, CENPN, ENSG00000286221, C16orf46, ENSG00000245059,
GCSH, ENSG00000260643, ENSG00000284512, HSDL1, DNAAF1, FBXO31, MAP1LC3B, ENSG00000260498, ZFPM1, ZC3H18, ENSG00000289151, RNF166, CTU2, APRT, ZNF778-DT, ZNF778, ENSG00000197912, CHMP1A, SPATA33, SPATA2L, TCF25, MC1R, LIAT1, LOC105371430, GLOD4,
MRM3, YWHAE, INPP5K, PITPNA-AS1, SLC43A2, PRPF8, AC130343.2, WDR81, DPH1, MIR212, MIR132, TSR1, ENSG00000289388, MNT, CLUH, AC005696.1, RN7SL774P, MYBBP1A, MED11, AC091153.4, CAMTA2, AC004771.3, ZNF594, ZNF594-DT, NUP88,
RPAIN, C1QBP, DHX33, ENSG00000262099, DLG4, DVL2, SLC2A4, EIF5A, SENP3, EIF4A1, ENSG00000264772, SNORA48, MPDU1, MPDU1-AS1, ENSG00000288748, ENSG00000288929, CYB5D1, NAA38, PER1, TMEM107, ENSG00000266824, PFAS, RPL26, ENSG00000263809, ENSG00000288750,
CFAP52, STX8, ELAC2, COX10, COX10-DT, TTC19, ZSWIM7, SNHG29, ENSG00000277108, PLD6, PEMT, AC020558.1, SREBF1, ALKBH5, SMCR8, TOP3A, B9D1, AC124066.1, MAPK7, TMEM11, TMEM11-DT, LINC03146, TMEM97, PROCA1, RPL23A,
SNORD42B, AC010761.6, NEK8, TRAF4, AC010761.2, FAM222B, TAOK1, AC068025.1, MIR4523, AC104564.4, SSH2, EFCAB5, CRLF3, RAB11FIP4, UTP6, LIG3, NLE1, ZNHIT3, PIGW, MYO19, MRM1, AATF, ACACA, SOCS7, EPOP,
PSMB3, PIP4K2B, RPL23, SNORA21, LASP1, FBXL20, AC005288.1, NR1D1, RARA, ENSG00000287644, ACLY, ODAD4, KAT2A, NAGLU, ENSG00000266929, PSME3, RPL27, RND2, BRCA1, G6PC3, HDAC5, SLC25A39, LOC124904009, NMT1, DCAKD,
MAP3K14, KANSL1, KANSL1-AS1, KPNB1, KPNB1-DT, PNPO, ENSG00000234494, ATP5MC1, SNF8, ENSG00000289021, PHB1, SPOP, XYLT2, RSAD1, NME1-NME2, NME1, NME2, MBTD1, AKAP1, AKAP1-DT, MRPS23, ENSG00000279069, SRSF1, ENSG00000266086, DHX40,
CLTC, AC091271.1, VMP1, PTRH2, BCAS3, CCDC47, DDX42, DDX5, AMZ2P1, CEP112, SLC16A6, ARSG, WIPI1, SLC39A11, COG1, NAT9, SLC38A12, NT5C, ENSG00000279035, CASKIN2, TSEN54, FBF1, JMJD6, METTL23, MFSD11,
SRSF2, MIR636, SEC14L1, SNHG20, SCARNA16, MIR6516, TK1, AFMID, USP36, CBX8, TBC1D16, CCDC40, ENDOV, RNF213-AS1, SLC38A10, FAAP100, NPLOC4, TSPAN10, SLC25A10, MCRIP1, P4HB, ARHGDIA, ANAPC11, ALYREF, MAFG,
MILIP, PYCR1, ASPSCR1, CENPX, LRRC45, FASN, CCDC57, HEXD, OGFOD3, NARF, NARF-AS2, FOXK2, TBCD, QTGAL, USP14, THOC1, ENSG00000263884, SMCHD1, CBX3P2, LPIN2, TGIF1, RALBP1, AFG3L2, PTPN2, SEH1L,
RNMT, MIMS1, RIOK3, RMC1, MAPRE2, ZNF24, ELP2, SLC39A6, ENSG00000288917, ATP5F1A, SMAD2, CXXC1, POLI, ENSG00000277324, NARS1, AC064801.1, CNDP2, CTDP1, CTDP1-DT, AC068473.5, TXNL4A, RBFA, AC090360.1, BSG, ENSG00000267751,
RNF126, PTBP1, WDR18, ARHGAP45, STK11, CIRBP, CIRBP-AS1, FAM174C, NDUFS7, DAZAP1, RPS15, MBD3, UQCR11, ENSG00000267059, KLF16, AC012615.1, CSNK1G2, AP3D1, SPPL2B, LSM7, THOP1, ZNF77, TLE6, NFIC, DOHH,
FZR1, MFSD12, AC005786.2, CACTIN, ZBTB7A, SIRT6, ANKRD24, SH3GL1, TIPE1, MYDGF, UHRF1, PTPRS, SAFB2, SAFB, HSD11B1L, MICOS13, RPL36, CATSPERD, LONP1, DUS3L, NDUFA11, ENSG00000267740, MLLT1, ZNF557, MBD3L3,
MCOLN1, MAP2K7, AC010336.1, TIMM44, AC010336.8, CD320, ZNF317, FBXL12, LOC124900430, MRPL4, ICAM5, ICAM4-AS1, ENSG00000167807, FDX2, PDE4A, KEAP1, KRI1, CDKN2D, QTRT1, SMARCA4, PRKCSH, ODAD3, ECSIT, TNPO2, JUNB,
FARSA, CALR, RAD23A, TRMT1, STX10, IER2, AC011446.3, YJU2B, C19orf53, AC008686.1, RFX1, AC022098.4, ASF1B, ADGRL1-AS1, DDX39A, DNAJB1, TECR, MIR639, AC005785.1, WIZ, SLC35E1, LOC105372295, MVB12A, AC010319.3, SLC27A1,
COLGALT1, RPL18A, ARRDC2, RAB3A, JUND, MIR3188, LSM4, ELL, KXD1, UBA52, REX1BD, COPE, DDX49, SUGP2, ARMC6, GATAD2A, URI1, PDCD2L, ZNF181, AC020910.5, TMEM147, TMEM147-AS1, PROSER3, NFKBID, WDR62,
THAP8, TBCB, POLR2I, ENSG00000279504, ZNF146, ZNF565, ZNF566, ZNF566-AS1, AC092295.1, ZNF260, ZNF529, ZNF529-AS1, ZNF850, ZNF850-DT, SIPA1L3, WDR87, CATSPERG, MAP4K1, EIF3K, HNRNPL, GMFG, SAMD4B, AC011445.2, RPS16, TIMM50,
FBL, SNRPA, ACTMAP, HNRNPUL1, CCDC97, LOC105372401, TMEM91, EXOSC5, BCKDHA, DEDD2, GEMIN7, ENSG00000267348, TRAPPC6A, BLOC1S3, PPP1R13L, POLR1G, FOSB, VASP, QPCTL, SNRPD2, CCDC61, SLC1A5, AC008622.2, ARHGAP35, DHX34,
ENSG00000288827, NAPA, LIG1, ZSWIM9, GRWD1, SPHK2, RPL18, DBP, SEC1P, FTL, GYS1, RUVBL2, RPS11, SNORD35B, PRMT1, MED25, AKT1S1, VRK3, ZNF473, C19orf48P, CTU1, ENSG00000268889, ZNF432, AC011468.5, ZNF761,
TPM3P9, LENG8, LENG8-AS1, SYT5, ISOC2, ZNF581, U2AF2, ZNF787, ZSCAN5A, ZSCAN5A-AS1, ZNF460, ZNF460-AS1, ZNF551, ENSG00000269026, ENSG00000268750, ZNF587B, ZNF497, ENSG00000252211, ENSG00000268230, ENSG00000269054, RPS5, MIR4754, ENSG00000267858, TMEM18, TMEM18-DT,
TRAPPC12, RNASEH1, RNASEH1-DT, ENSG00000286905, ID2-AS1, ID2, YWHAQ, RRM2, ODC1, ENSG00000257135, NOL10, RN7SL832P, LPIN1, PUM2, LDAH, FAM228B, DNAJC27, DNAJC27-AS1, RAB10, TMEM214, SLC5A6, ATRAID, CAD, MPV17, GTF3C2,
GTF3C2-AS2, EIF2B4, SNX17, IFT172, FOSL2, TRMT61B, WDR43, YPEL5, SPAST, SLC30A6, SLC30A6-DT, BIRC6, TTC27, NDUFAF7, CEBPZ, SRSF7, GEMIN6, ZFP36L2, THADA, LRPPRC, ENSG00000288707, TTC7A, MCFD2, CALM2, ENSG00000273269,
PPP1R21, ENSG00000272663, PSME4, ACYP2, CFAP36, PNPT1, CCT4, PNO1, DNAAF10, APLF, FBXO48, GMCL1, MXD1, PCBP1, PCBP1-AS1, NAGK, AC007881.3, MCEE, MPHOSPH10, SMYD5, ALMS1, ENSG00000285068, MTHFD2, AC073263.2, WDR54,
ENSG00000159239, C2orf81, INO80B, INO80B-WBP1, PCGF1, AUP1, HTRA2, HK2, HK2-DT, TGOLN2, ENSG00000290110, MAT2A, TMEM150A, POLR1A, PTCD3, IMMT, AC009309.1, EIF2AK3, RPIA, STARD7, ENSG00000204685, ANKRD39, TSGA10, LIPT1, ENSG00000273155,
TXNDC9, EIF5B, REV1, PDCL3, MTLN, BCL2L11, ZC3H8, POLR1B, SLC20A1, ENSG00000237753, CKAP2L, DDX18, TMEM177, NIFK, TSN, UGGT1, ENSG00000289982, VMA22, IMP4, PLEKHB2, CCNT2, ENSG00000224043, R3HDM1, ZRANB3, DARS1,
DARS1-AS1, ARL6IP6, PRPF40A, TTC21B, PHOSPHO2, CFAP210, ENSG00000213160, DCAF17, METTL8, METAP1D, DLX2, DLX2-DT, OLA1, AC079305.3, HNRNPA3, MIR4444-1, NFE2L2, AC079305.1, IFT70A, FKBP7, DNAJC10, NUP35, ZC3H15, WDR75, ENSG00000288866,
PMS1, ORMDL1, GLS, AC005540.1, NABP1, ENSG00000288900, HSPD1, HSPE1, HSPE1-MOB4, MARS2, NOP58, ATIC, PNKD, USP37, CNOT9, BCS1L, ZNF142, TTLL4, ABCB6, DNAJB2, MIR153-1, GMPPA, AC053503.5, FARSB, ARMC9,
NUCLEOLIN, PTMA, HJURP, UBE2F, UBE2F-SCLY, PER2, ENSG00000283635, NDUFA10, ANKMY1, DUSP28, PPP1R7, PASK, DTYMK, ING5, C20orf96, NRSN2-AS1, NSFL1C, STK35, NOP56, MIR1292, MRPS26, ATRN, PCNA, GPCPD1, TRMT6,
MCM8, ENSG00000286235, SNAP25, SNAP25-AS1, TASP1, ESF1, NDUFAF5, SNX5, MGME1, SEC23B, NAA20, CFAP61, CRNKL1, XRN2, AL117332.1, NXT1, LINC01431, GZF1, NANP, ZNF337-AS1, HM13, MCTS2, TTLL9, POFUT1, PLAGL2,
CBFA2T2, CHMP4B, ZNF341-AS1, RALY, RALY-AS1, AHCY, TRPC4AP, EIF6, SCAND1, TGIF2, TGIF2-RAB5IF, RPN2, MROH8, RALGAPB, DHX35, ENSG00000261431, AL023803.3, TOP1, SRSF6, ENSG00000288000, MYBL2, PABPC1L, TOMM34, SYS1, SYS1-DBNDD2,
PIGT, CTSA, NEURL2, NCOA5, SLC35H1, LOC124904917, ARFGEF2, CSE1L, CSE1L-DT, PEDS1-UBE2V1, PEDS1, AURKA, CSTF1, LSM14B, ENSG00000289236, RPS21, RPS21-DT, SLCO4A1, AL357033.1, MRGBP, YTHDF1, NKAIN4, ARFGAP1, GMEB2, MHENCR,
TPD52L2, ENSG00000268858, ENSG00000290226, UCKL1, TCEA2, OPRL1, RGS19, ATP5PF, GABPA, HEMK2, URB1, ENSG00000256073, TMEM50B, VPS26C, AP001412.1, ETS2, PSMG1, LCA5L, SH3BGR, C2CD2, WDR4, NDUFV3, HSF2BP, RRP1B, PDXK,
RRP1, TRAPPC10, CFAP410, AP001062.2, UBE2G2, ENSG00000236519, SUMO3, SLX9, LINC01547, POFUT2, ENSG00000223768, SLC19A1, C21orf58, PCNT, ENSG00000260924, ENSG00000289481, HIRA, MRPL40, GNB1L, RTL10, ENSG00000289960, TRMT2A, RANBP1, LZTR1, AC002470.1,
THAP7, THAP7-AS1, YDJC, MAPK1, MIF, TFIP11, TFIP11-DT, PITPNB, TTC28-AS1, ENSG00000277460, THOC5, SF3A1, CCDC157, PES1, DUSP18, SFI1, PISD, Z82244.2, APOL2, FOXRED2, PDXP-DT, PDXP, MAFF, CBY1, FAM227A,
CBX7, RPS19BP1, ADSL, ENSG00000284431, SLC25A17, RANGAP1, ZC3H7B, TEF, POLR3H, SNU13, C22orf46P, CENPM, MCAT, SAMM50, NUP50, NUP50-DT, SIRAL2, TBC1D22A, TRCR1, PIM3, TUBGCP6, ENSG00000288871, SCO2, MAPK8IP2, ITPR1,
ITPR1-DT, BHLHE40, SETD5, THUMPD3-AS1, OGG1, CRELD1, BRK1, TSEN2, MKRN2, RPL32, SNORA7A, CHCHD4, TMEM43, SLC6A6, MRPS25, CAPN7, COL6A4P1, HACL1, BTD, ANKRD28, AC090945.1, DPH3, OXNAD1, NKIRAS1, NR1D2,
NGLY1, STT3B, ENSG00000288926, GOLGA4, OXSR1, XYLB, AC092053.2, CSRNP1, SLC25A38, AC104850.2, RPSA, RPL14, SS18L2, SEC22C, ENSG00000289558, NKTR, CCDC13, KIAA1143, KIF15, EXOSC7, ZDHHC3, LIMD1, LZTFL1, AC099782.2, FYCO1,
ENSG00000288717, CCDC12, KIF9, KLHL18, PTPN23, PTPN23-DT, SMARCC1, MAP4, PFKFB4, CELSR3, ENSG00000228350, WDR6, DALRD3, NDUFAF3, IMPDH2, AC137630.3, USP4, DAG1, APEH, MON1A, RBM6, IFRD2, HYAL2, TUSC2, RASSF1,
RASSF1-AS1, HEMK1, MAPKAPK3, RBM15B, TEX264, LOC124906237, PARP3, RRP9, ABHD14B, ACY1, DUSP7, POC1A, WDR82, UQCC5, GNL3, PBRM1, SPCS1, GLT8D1, NEK4, ARHGEF3, ARF4, ENSG00000272146, PDHB, SLC25A26, TMF1,
SHQ1, GBE1, RIOX2, ENSG00000184220, ZBTB11, ZBTB11-AS1, CIP2A, DZIP3, SLC35A5, ATG3, RMP64, NEPRO-AS1, NAA50, ATP6V1A, QTRT2, CCDC191, FAM162A, MIX23, KPNA1, LOC107984000, HSPBAP1, TPRA1, RUVBL1, RPN1, RAB7A,
ACAD9, ACAD9-DT, ISY1, ISY1-RAB43, ENSG00000288996, CNBP, LOC105374101, ENSG00000206417, H1-10, EFCAB12, TMCC1, TMCC1-DT, MRPL3, LOC105374114, CDV3, SRPRB, AC080128.2, MSL2, SLC25A36, ATR, SIAH2, ENSG00000289005, RAP2B, AC117394.2, ENSG00000289885,
SLC33A1, ENSG00000284952, LOC105374174, GMPS, TIPARP, LINC00886, CCNL1, RNA5SP146, AC092944.1, GFM1, MFSD1, AC080013.5, KPNA4, KRT8P12, GOLIM4, RPL22L1, KLHL24, AC131235.3, ABCF3, ALG3, EEF1AKMT4, EEF1AKMT4-ECE2, EIF4G1, SENP2, TRA2B,
EIF4A2, AC112907.3, ST6GAL1, LSG1, TFRC, RNF168, PIGX, CEP19, NCBP2, NCBP2AS2, GAK, TMEM175, IDUA, TACC3, TMEM129, LETM1, NELFA, POLN, HAUS3, ENSG00000290263, MXD4, ZFYVE28, CFAP99, SLC75A1, ENSG00000249673,
NOP14, GRK4, LYAR, ZBTB49, TBC1D14, AC097382.3, TADA2B, CFAP184, GRPEL1, ACOX3, TRMT44, RAB28, CPEB2-DT, CPEB2, LAP3, DHX15, PI4K2B, ANAPC4, SMIM20, RBPJ, WDR19, ENSG00000249207, LIAS, RPL9, SMIM14,
SMIM14-DT, UBE2K, TMEM33, ENSG00000249771, MIR4449, SNORA26, SCFD2, PAICS, PPAT, SRP72, ENSG00000289393, POLR2B, NOA1, CENPC, UTP3, DCK, COX18, G3BP2, USO1, SDAD1, SEPTIN11, ENSG00000289586, HNRNPD, ENSG00000272677, HNRNPDL,
ENOPH1, SEC31A, LIN54, HELQ, MRPS18C, TIGD2, SMARCAD1, SMARCAD1-DT, ENSG00000289532, RAP1GDS1, ENSG00000214559, MTTP, TRMT10A, NFKB1, AF213884.3, UBE2D3, PAPSS1, CYP2U1-AS1, HADH, OSTC, SEC24B, SEC24B-AS1, GAR1, GAR1-DT, MAD2L1,
ENSG00000250938, BBS12, ENSG00000224786, AFG2A, NUDT6, MFSD8, ABHD18, PGRMC2, JADE1, SCLT1, C4orf33, NOCT, ELF2, NDUFC1, NAA15, ANAPC10, ABCE1, ENSG00000285713, ENSG00000151611, TMEM131L, PPID, NAF1, TMA16, TMEM192, SAP30-DT,
SAP30, SPCS3, ENSG00000289149, SPCS3-AS1, NEIL3, SNX25, CFAP97, LRP2BP, ANKRD37, UFSP2, CFAP96, EXOC3, ENSG00000221990, SLC9A3-OT1, ENSG00000225138, BRD9, TRIP13, CLPTM1L, ENSG00000286388, MRPL36, NSUN2, SRD5A1, TENT4A, CCT5, ATPSCKMT,
ZNF622, ENSG00000289112, SUB1, NADK2, ZBTB35, PELO-AS1, MTREX, DHX29, KIF2A, ENSG00000288643, DIMT1, IPO11, NLN, SGTB, SREK1, AC025442.1, SLC30A5, CDK7, AK6, RAD17, TAF9, MCCC2, ANKRA2, UTP15, ZCCHC9,
CKMT2-AS1, SLF1, KIAA0825, SLC25A46, WDR36, AC008572.1, COMMD10, ENSG00000271918, LMNB1, LMNB1-DT, SLC12A2, SLC12A2-DT, RAPGEF6, IRF1, RAD50, HSPA4, ENSG00000279691, AC113410.4, VDAC1, AC008608.2, SAR1B, SEC24A, ETF1, ENSG00000289155, HSPA9,
ENSG00000280987, SNHG4, PAIP2, CYSTM1, ANKHD1-DT, EIF4EBP3, HARS2, HARS1, DIAPH1, ENSG00000228737, NR3C1, LARS1, HMGXB3, TIGD6, TCOF1, ATOX1, LARP1, FAXDC2, CNOT8, GEMIN5, RNF145, AC134043.2, NPM1, CREBRF, BNIP1,
ENSG00000253172, BOD1, NOP16, HIGD2A, UIMC1, MXD3, B4GALT7, HNRNPAB, ENSG00000289390, HNRNPH1, CANX, HMGB3P22, SQSTM1, MRNIP, MRNIP-DT, CNOT6, MGAT1, TRIM52, ENSG00000248275, RIPK1, PSMG4, AL138831.2, ENSG00000288904, PRP4K, AL138831.1,
RPP40, LYRM4-AS1, FARS2, LYRM4, SSR1, RIOK1, CAGE1, TXNDC5, EEF1E1, LOC105374910, ENSG00000265818, PAK1IP1, C6orf52, TMEM14B, TMEM14B-DT, ENSG00000272162, NOL7, ENSG00000261071, NUP153, ENSG00000272269, C6orf62, LINC02828, TRIM27, PPP1R11, TRIM39,
HCG18, ENSG00000270604, GNL1, ABCF1, ENSG00000290047, MRPS18B, PPP1R10, TUBB, TCF19, CCHCR1, APOM, BAG6, CLIC1, MSH5, MSH5-SAPCD1, VARS1, SNORD48, SNHG32, SKIC2, NELFE, WHR1, DXO, GPSM3, PFDN6, WDR46,
DAXX, CUTA, ZBTB9, ENSG00000274259, HMGA1, SMIM29, SMIM29-AS1, NUDT3, ANKS1A, RPL10A, FKBP5, PPIL1, MTCH1, FOXP4, FOXP4-AS1, BYSL, MED20, ENSG00000288721, CCND3, TBCC, CNPY3, ENSG00000287825, KLHDC3, MEA1, RRP36,
POLR1C, YIPF3, VEGFA, AL136131.3, HSP90AB1, SLC35B2, MCM3, EFHC1, GCLC, MTO1, TTK, CYB5R4, CEP162, SNX14, SYNCRIP, ENSG00000271793, SNHG5, ORC3, RARS2, AKIRIN2, LYRM2, MDN1, NDUFAF4, ASCC3, ENSG00000260000,
ENSG00000287044, SESN1, CEP57L1, CD164, AL359711.2, SMPD2, PPIL6, RPF2, REV3L, TRAF3IP2-AS1, DSE, GOPC, NUS1, ENSG00000289372, CEP85L, TBC1D32, RPS12, BCLAF1, PEX3, ADAT2, LTV1, PPIL4, MTHFD1L, FBXO5, AL080276.2,
ARID1B, AL117344.2, ZDHHC14, SOD2, WTAP, TCP1, MPC1, ENSG00000261420, MIR3939, CEP43, Z94721.1, ENSG00000272980, Z94721.3, WDR27, C6orf120, ENSG00000285733, ERMARD, DYNLT2, DNAAF5, PRKAR1B, GET4, AC073957.1, PSMG3, PSMG3-AS1, NUDT1,
MRM2, ENSG00000286192, SNX8, EIF3B, LFNG, BRAT1, AC072054.1, AIMP2, PMS2, EIF2AK1, ZNF316, POLR1F, SP4, ENSG00000290069, NUP42, IGF2BP3, OSBPL3, CYCS, PLEKHA8, ZNRF2, GGCT, ENSG00000196295, LSM5, SEPTIN7, SEPTIN7-DT,
POLM, POLD2, NUDCD3, DDX56, PPIA, CCM2, FASTKD4, SEC61G, SEC61G-DT, LANCL2, SUMF2, CCT6P1, LINC03006, CCT6A2P, CRCP, ENSG00000290090, RABGEF1P1, LOC100996437, TMEM248, NSUN5, BCL7B, EIF4H, PMS2P3, POR, DMTF1,
DMTF1-AS1, DBF4, SLC25A40, CFAP69, ENSG00000289836, CDK6, CDK6-AS1, SLC25A13, PTCD1, CPSF4, ZNF394, ZNF3, COPS6, MCM7, AP4M1, POP7, SLC12A9, SLC12A9-AS1, UFSP1, AP1S1, VGF, FIS1, ALKBH4, LRWD1, MIR5090,
FAM185A, AC105052.5, FBXL13, ARMC10, DNAJC2, PSMC2, PUS7, NAMPT, NAMPT-AS1, HBP1, DNAJB9, THAP5, IFRD1, LOC128031837, ENSG00000288640, FAM3C, SND1, ENSG00000240790, RBM28, RNU7-27P, HILPDA, HILPDA-AS1, ENSG00000273184, CALU, AHCYL2,
SMKR1, KLHDC10, LINC-PINT, CNOT4, IFT56, MRPS33, ENSG00000286171, AC073140.2, PDIA4, ZNF783, ZNF862, LOC728743, TMUB1, ABCF2, ABCF2-H2BK1, LINC01003, HTR5A, NOM1, NCAPG2, ERICH1, MCPH1, MCPH1-DT, AGPAT5, ENSG00000249898, ERI1,
ENSG00000253695, PINX1, NEIL2, PCM1, POLR3D, MIR320A, SLC39A14, TNFRSF10B-AS1, TNFRSF10B, CHMP7, BNIP3L, SDAD1P1, WRN, PURG, MAK16, SNORD13, ERLIN2, LOC102723701, EIF4EBP1, DDHD2, AC084024.4, KAT6A, AP3M2, AC103724.3, FNTA
